Disease: pyridoxamine 5'-phosphate oxidase deficiency
Species: Homo sapiens
Database: Alliance of Genome Resources disease annotations
Description: A vitamin metabolic disorder characterized by vitamin B6 deficienc resulting in neonatal-onset of severe seizures that can be controlled with pyridoxal 5'-phosphate treatment that has material basis in homozygous or compound heterozygous mutation in PNPO on 17q21.32.
Identifier: DOID:0111329
Synonyms: PNPOD; PNPO deficiency; PNPO-Related Neonatal Epileptic Encephalopathy; Pyridoxal 5'-Phosphate-Dependent Epilepsy; pyridoxal phosphate-dependent seizures; pyridoxal phosphate-responsive seizures
Parent terms: is a vitamin metabolic disorder; is a epilepsy; is a Brain Hypoxia-Ischemia; is a Metabolic Brain Diseases
Evidence codes: IAGP association of genotype and phenotype; IEA electronic annotation

Associated genes (1):
- PNPO (pyridoxamine 5'-phosphate oxidase): implicated, IAGP | implicated via orthology, IEA based on pnpo (Dre), sgll (Dme)
